# Dnmt3l (DNA methyltransferase 3-like)

Organism: Mus musculus
Source: ChIP-Atlas target genes
Method: ChIP-seq peaks within 1 kb of the transcription start site, averaged over public experiments; at most 1,000 genes are listed

Genes ranked by mean peak score (5):
Oasl1, Asmt, Rps29, Fbxw2, Proca1
